Organism: Homo sapiens
Source: miEAA, miRTarBase mature

microRNAs (1):
hsa-miR-3117-3p

microRNA set: ZFYVE19
